Organism: Homo sapiens
Source: Enrichr library CellMarker 2024
Set type: marker genes of a cell type
Resource: http://bio-bigdata.hrbmu.edu.cn/CellMarker/

Genes (16):
CD44, DLK1, EPCAM, FRZB, GPC3, HAPLN1, HNF1B, IGF2, IGFBP5, IHH, KRT19, LFNG, LGR5, NCAM1, PROM1, PTN

Set: Progenitor Cell Liver Human
